Gene list: enhanced behavioral response to alcohol
Species: Mus musculus (genes given as human orthologs)
Database: Harmonizome dataset MPO Gene-Phenotype Associations
Description: increased sensitivity to alcohol resulting in a behavioral response, such as induced hyperactivity or stereotypic behavior, or decreased dosage threshold for the appearance of the behavioral response (Mammalian Phenotype Ontology, MP_0009751)
Link: http://www.informatics.jax.org/searches/Phat.cgi?id=MP:0009751
Set type: phenotype
Association: gene-phenotype associations from phenotyping studies of knockout mice
Measurement: association by various assays depending on phenotype

Genes (11):
- UNC79 (unc-79 subunit of NALCN channel complex)
- FYN (FYN proto-oncogene, Src family tyrosine kinase)
- DRD4 (dopamine receptor D4)
- PPP1R1B (protein phosphatase 1 regulatory inhibitor subunit 1B)
- SLC6A1 (solute carrier family 6 member 1)
- CACNA1B (calcium voltage-gated channel subunit alpha1 B)
- PRKCG (protein kinase C gamma)
- HTR6 (5-hydroxytryptamine receptor 6)
- DRD3 (dopamine receptor D3)
- ALDH2 (aldehyde dehydrogenase 2 family member)
- POMC (proopiomelanocortin)
